# Echovirus E12 polyprotein region 3

Organism: Homo sapiens
Source: Enrichr library Virus-Host PPI P-HIPSTer 2020
Set type: human proteins that interact, or are predicted to interact, with a virus or viral protein
Resource: http://phipster.org/

Genes (40):
- APP (amyloid beta precursor protein)
- ATM (ATM serine/threonine kinase)
- ATP1B1 (ATPase Na+/K+ transporting subunit beta 1)
- BRCA1 (BRCA1 DNA repair associated)
- C2 (complement C2)
- C4BPB (complement component 4 binding protein beta)
- CD46 (CD46 molecule)
- CD55 (CD55 molecule (Cromer blood group))
- CD8A (CD8 subunit alpha)
- CFH (complement factor H)
- CFHR1 (complement factor H related 1)
- CFHR2 (complement factor H related 2)
- CFHR3 (complement factor H related 3)
- CFHR4 (complement factor H related 4)
- CFHR5 (complement factor H related 5)
- CSMD1 (CUB and Sushi multiple domains 1)
- CSMD2 (CUB and Sushi multiple domains 2)
- CSMD3 (CUB and Sushi multiple domains 3)
- CSNK2A1 (casein kinase 2 alpha 1)
- CSNK2A2 (casein kinase 2 alpha 2)
- EP300 (EP300 lysine acetyltransferase)
- FBLN7 (fibulin 7)
- FN1 (fibronectin 1)
- GABBR1 (gamma-aminobutyric acid type B receptor subunit 1)
- GRB2 (growth factor receptor bound protein 2)
- ICAM1 (intercellular adhesion molecule 1)
- ICAM4 (intercellular adhesion molecule 4 (Landsteiner-Wiener blood group))
- ITGA4 (integrin subunit alpha 4)
- ITSN1 (intersectin 1)
- NPM1 (nucleophosmin 1)
- SELP (selectin P)
- SEZ6L2 (seizure related 6 homolog like 2)
- SRC (SRC proto-oncogene, non-receptor tyrosine kinase)
- SRPX (sushi repeat containing protein X-linked)
- STAT1 (signal transducer and activator of transcription 1)
- STAT3 (signal transducer and activator of transcription 3)
- SUMO2 (small ubiquitin like modifier 2)
- SUSD4 (sushi domain containing 4)
- SVEP1 (sushi, von Willebrand factor type A, EGF and pentraxin domain containing 1)
- VCAM1 (vascular cell adhesion molecule 1)
